hsa-miR-3683
Homo sapiens, Enrichr library TargetScan microRNA 2017

Set type: predicted targets of a microRNA
Resource: http://www.targetscan.org/

Genes (333):
BET1, CFAP263, CLUH, LYRM7, LRCH4, ELMOD2, SYT7, ARHGAP35, RAB3D, VSTM2B, PTPRO, ZC3H7B, ING1, RBSN, MEX3A, MYLK4, BAIAP2L1, TAB1, ATP2A2, RASL10B, MCUR1, ARPIN-AP3S2, TMEM201, HIP1R, TECRL,
PGM2, NXPH4, CLRN3, HDLBP, CLYBL, TMEM170A, ARIH1, VENTX, ZCCHC2, SGPL1, CSMD1, ZNF598, LRPAP1, FOXK1, FLYWCH1, CERS1, DRAM1, BMF, CDC50A, ATXN7, PALM2AKAP2, ARHGAP26, TMTC1, LCORL, CHST10,
LGALS3BP, FOXN3, STUM, TOR1AIP2, UBAC1, CNIH2, DGKD, FREM1, DCC, MAP2K1, AP3S2, EPHA5, TRIB1, SLC23A1, NRG1, IL1RN, NR1D2, PRDM12, PIRT, MTHFSD, AP5Z1, ADCY1, CPSF6, ERMP1, OCLN,
PRKCE, UGGT1, STX6, TNS1, IKBKE, NUBP2, GRHL1, ZNF566, TOM1L2, LRRC27, FLRT2, KRTAP4-6, CD46, SV2B, FOXQ1, ACADL, CYP27C1, FGF9, ANKRD13D, GAS7, POU2F1, TNR, JPH3, PLEKHG4B, GAMT,
IL17RA, ACACA, ATXN1, HEG1, ANGPTL2, TENT4A, LSAMP, NCAM1, POFUT2, MAP3K3, PER3, ADPRHL1, VIPR2, HK2, GLOD5, GABRA4, FAM171A1, GATAD2B, PLXNA3, SMURF1, ARHGAP42, ANKH, PCSK6, COIL, FAM114A1,
ING5, TENT4B, BEST3, PPM1A, DCUN1D5, ARK2C, ESR1, NUDCD1, ZNF469, ITGA7, NOX4, EVI5L, ADAMTSL3, SASH3, COQ4, KLRD1, RSAD2, ZNF264, SLC22A23, DUSP18, C1orf21, TFDP2, SLC6A5, THSD4, MAPK4,
ZBTB7A, ERC1, ACTMAP, SBK1, PRR27, ARL6IP1, RUNX1, SNTB2, STX4, PADI4, CD300LG, MGME1, AP1M1, SBSN, PLB1, PGBD5, RPS23, ZFYVE16, VPS37D, NTRK2, CTC1, KRABD5, BRD3, RIMOC1, ABCC12,
CAMK2B, BRD1, LYPD5, GPR107, PTGER3, ERCC5, CACUL1, BNIP5, ADAP1, CSRNP2, GCA, ETV6, RORA, ECM2, ZNF280B, EVC, OLIG1, ELFN2, JAM3, GIT2, FSTL5, UBE2L3, TMPRSS11BNL, NANOS1, ZNF770,
EDEM1, OGFOD3, UBL4A, CLMN, RFX1, UNKL, TIPE1, USP40, BARX1, UBXN7, TMEM63C, SEC22C, PAH, FKRP, ATPAF1, CDH13, TRIM7, FLNC, IL1R1, RNF24, ST13, PLCXD1, OR2C3, ZNF721, SLC1A4,
AP4S1, INO80D, COQ7, TMEM151B, SOX11, NKX3-2, SLC7A11, STX7, SUCLA2, CPNE4, PALS1, INSYN2A, ALDH5A1, ACKR3, AFF2, RIMKLA, SFMBT2, CREBL2, SLITRK4, REP15, GFPT1, CAMKK1, SYT14, SCN3B, GLIS3,
SH3BP4, PMPCA, COL11A2, STAU2, PAX6, SYNGR1, THUMPD1, MUL1, TBC1D4, DUSP6, ZNF587, M6PR, BIVM-ERCC5, NECTIN4, DYNLL2, ITPR1, CASK, MVB12B, B3GNT2, SLC15A4, KMT5B, HOOK3, BRWD1, HOXD8, COL19A1,
NDST1, FGFR1, RIIAD1, LMO4, FAM3A, TRIM14, FOXI2, DNAJA3, ACSF3, SOCS2, ALG10B, GDAP1, ANAPC2, SIRPA, SWI5, TBC1D22A, SHOX2, POMZP3, PTPRC, RGS7BP, FAM76A, GFRA1, SF3A3, TFAP4, SEPTIN11,
SGSM2, TBL1X, ZFYVE1, MID1, CHAMP1, CCN4, ARSK, HOXA1, NEBL, SLC22A15, PARD3, STEAP2, COL11A1, MYO5A, PDXK, PDAP1, UBE2G2, MSTO1, NAA30, NCKAP5L, APH1B, HIP1, SYNPO, SLC30A10, RNF166,
SAMD5, SLC25A35, SYT12, SHISA7, SUSD6, ZNF555, SHMT1, DCANP1
